microRNA set: Ngfrap1
Species: Mus musculus
Database: miEAA, miRTarBase mature

microRNAs (1):
- mmu-miR-324-3p
